# acrosome assembly

Organism: Canis lupus familiaris
Source: Gene Ontology annotations
Aspect: biological process
Evidence codes: IBA biological aspect of ancestor; IEA electronic annotation; ISS sequence or structural similarity

The formation of the acrosome from the spermatid Golgi.

Genes annotated directly (2):
- PLN (phospholamban): involved in, ISS; IEA
- CHN2 (chimerin 2): involved in, IBA

Genes annotated directly: involved in, IEA (13):
ACRBP, ACTL7A, ACTL9, AGFG2, CFAP65, GARIN1A, LOC119881789, NECTIN2, PVR, SLC9A8, SPACA1, SPPL2C, TMPRSS12

Genes annotated directly: involved in, IBA; IEA (4):
CCDC136 ZPBP2 AGFG1 ZPBP

Further genes annotated to more specific terms (1):
SOX30

Identifier: GO:0001675
Synonyms: acrosome formation
Parent terms: is a developmental process involved in reproduction; is a cellular component assembly involved in morphogenesis; is a cellular process involved in reproduction in multicellular organism; is a secretory granule organization; is a organelle assembly; part of spermatid development
Child terms with annotated genes: proacrosomal vesicle fusion (1)
